secondary lysosome
Rattus norvegicus, Gene Ontology annotations

Vacuole formed by the fusion of a lysosome with an organelle (autosome) or with a primary phagosome.

Identifier: GO:0005767
Parent terms: is a lysosome
Child terms with annotated genes: phagolysosome (5); autolysosome (28)
Aspect: cellular component
Evidence codes: IDA direct assay

Genes annotated directly (1):
- Crhbp (corticotropin releasing hormone binding protein): located in, IDA PMID:10524337

Further genes annotated to more specific terms (32):
Ftl1l7, Ftl1l1, Gaa, Ftl1, LOC120102993, RT1-Db1, Adam8, Fth1, Cln3, Lamp1, Mpeg1, Lamp2, C9orf72, Ftl1l2, 4933416E14Rikl, Rab39a, RT1-Da, Slc48a1, LOC100362384, Map1lc3b, Sqstm1, Ncoa4, Lrrk2, Irgm, Pla2g5,
Map1lc3a, Rab30, Pik3c3, Stx17, LOC100360087, Ftl1l5, Plekhm1
